Organism: Xenopus laevis
Source: Alliance of Genome Resources disease annotations
Evidence codes: IEA electronic annotation

Associated genes (6):
- crp.2.L (C-reactive protein, pentraxin-related, gene 2 L homeolog): implicated via orthology, IEA based on CRP (Hsa)
- crp.2.S (C-reactive protein, pentraxin-related, gene 2 S homeolog): implicated via orthology, IEA based on CRP (Hsa)
- crp.4.L (C-reactive protein, pentraxin-related, gene 4 L homeolog): implicated via orthology, IEA based on CRP (Hsa)
- crp.L (C-reactive protein, pentraxin-related L homeolog): implicated via orthology, IEA based on CRP (Hsa)
- tnf.L (tumor necrosis factor L homeolog): marker via orthology, IEA based on TNF (Hsa)
- tnf.S (tumor necrosis factor S homeolog): marker via orthology, IEA based on TNF (Hsa)

Further genes annotated to more specific terms (6):
was.L, was.S, wipf1.L, magt1.S, magt1.L, wipf1.S

Disease: lymphopenia
A leukopenia that is the condition of having an abnormally low level of lymphocytes in the blood.
Identifier: DOID:614
Synonyms: DECREASED TOTAL LYMPHOCYTE COUNT; lymphocytopenia; lymphocytopenias; lymphopenias
Parent terms: is a primary immunodeficiency disease; is a leukopenia
Child terms with annotated genes: X-linked immunodeficiency with magnesium defect, Epstein-Barr virus infection, and neoplasia (2); Wiskott-Aldrich syndrome (4)
